negative regulation of transmission of nerve impulse
Canis lupus familiaris, Gene Ontology annotations

Any process that stops, prevents, or reduces the frequency, rate or extent of transmission of a nerve impulse, the sequential electrochemical polarization and depolarization that travels across the membrane of a neuron in response to stimulation.

Identifier: GO:0051970
Synonyms: down regulation of transmission of nerve impulse; down-regulation of transmission of nerve impulse; downregulation of transmission of nerve impulse; negative regulation of conduction of nerve impulse
Parent terms: is a negative regulation of cell communication; is a negative regulation of nervous system process; is a regulation of transmission of nerve impulse
Regulates: negatively regulates transmission of nerve impulse
Child terms with annotated genes: negative regulation of neuronal action potential (1)
Aspect: biological process
Evidence codes: IEA electronic annotation; ISS sequence or structural similarity

Genes annotated directly (2):
- GLRA1 (glycine receptor alpha 1): involved in, IEA
- GRP (gastrin releasing peptide): involved in, ISS

Further genes annotated to more specific terms (1):
- NPY2R (neuropeptide Y receptor Y2)
